Organism: Drosophila melanogaster
Source: Alliance of Genome Resources curated wild-type expression

Genes expressed here (1):
- dsf (dissatisfaction): (pupal stage, northern) PMID:9883729

Structure: anterior protocerebral neuromere
Anterior domain of the protocerebral neuromere of the embryo.
Identifier: FBbt:00001927
Parent terms: is a multicellular structure; part of embryonic protocerebrum; part of central brain primordium
